Acrodysostosis 2, with or without Hormone Resistance
Homo sapiens, Rat Genome Database disease ontology annotations

Identifier: DOID:9002649
Synonyms: ACRDYS2; PDE4D-related condition
Parent terms: is a acrodysostosis
Evidence codes: IAGP association of genotype and phenotype

Genes annotated directly (1):
- PDE4D (phosphodiesterase 4D): IAGP from ClinVar; IAGP from OMIM; IAGP from ClinVar PMID:15025561; 6 more
